mmu-miR-6915-5p
Mus musculus, DIANA-TarBase v9

Targets supported by HITS-CLIP (2):
- Chst2 (carbohydrate sulfotransferase 2)
- Ckap5 (cytoskeleton associated protein 5)
